Theileria parva: curated Gene Ontology annotations
Source: UniProt-GOA
Evidence codes: EXP inferred from experiment; ISS sequence or structural similarity

RNA polymerase II CTD heptapeptide repeat kinase activity (molecular function, GO:0008353)
- CRK2 (Cyclin-dependent kinase 2 homolog): enables, ISS

cytochrome-c oxidase activity (molecular function, GO:0004129)
- MT-CO1 (Cytochrome c oxidase subunit 1): enables, ISS
- MT-CO3 (Cytochrome c oxidase subunit 3): enables, ISS

protein serine kinase activity (molecular function, GO:0106310)
- CRK2: enables, ISS

cytoplasm (cellular component, GO:0005737)
- RPL5 (Large ribosomal subunit protein uL18): located in, ISS
- CRK2: located in, ISS

endoplasmic reticulum membrane (cellular component, GO:0005789)
- TP02_0602 (Thioredoxin domain-containing protein): located in, EXP PMID:12034460

mitochondrial inner membrane (cellular component, GO:0005743)
- MT-CO1: located in, ISS
- MT-CO3: located in, ISS
- MT-CYB (Cytochrome b): located in, ISS

nucleus (cellular component, GO:0005634)
- RPL5: located in, ISS

respiratory chain complex IV (cellular component, GO:0045277)
- MT-CO1: part of, ISS
